Cell type: Extratelencephalic(ET) cell, Brain
Species: Mus musculus
Database: CellMarker 2.0
Papers: Transcriptomic evidence that von Economo neurons are regionally specialized extratelencephalic-projecting excitatory neurons. Nature communications 2020 (PMID 32127543)
Tissue: Brain
Condition: normal

Marker genes (3):
- Ankrd34b (ankyrin repeat domain 34B): experiment (PMID 32127543)
- Lratd2 (LRAT domain containing 2): experiment (PMID 32127543)
- Pou3f1 (POU domain, class 3, transcription factor 1): experiment (PMID 32127543)
